Phenotype: formation of primary germ layer
Species: Danio rerio
Database: ZFIN single-gene phenotypes, by affected structure or process
Description: The formation of the ectoderm, mesoderm and endoderm during gastrulation.
Identifier: GO:0001704
Parent terms: is a anatomical structure formation involved in morphogenesis; part of gastrulation
Child terms with annotated genes: ectoderm formation (2); endoderm formation (10); mesoderm formation (17); cell fate commitment involved in formation of primary germ layer (11)
Aspect: biological process

Genes whose perturbation gives this phenotype (1):
- badb (BCL2 associated agonist of cell death b): (process quality) AB + MO4-badb ZDB-PUB-210603-2

Further genes annotated to more specific terms (26):
vsx1, snai1a, osr1, gdf3, def6a, smad1, eomesa, npas4l, tdgf1, smad5, aggf1, her5, msgn1, klf2b, wnt8a, med12, etv5a, klf2a, foxh1, sox32, cthrc1a, apela, tcf7l1a, mixl1, dyrk1b,
dchs1b
